# TG(22:6(4Z,7Z,10Z,13Z,16Z,19Z)/24:0/22:6(4Z,7Z,10Z,13Z,16Z,19Z))

Organism: Homo sapiens
Source: Harmonizome dataset HMDB Metabolites of Enzymes
Set type: metabolite
Association: protein-metabolite associations by manual literature curation
Measurement: association by literature curation

Genes (34):
- LIPG (lipase G, endothelial type)
- CES1 (carboxylesterase 1)
- LIPE (lipase E, hormone sensitive type)
- CPT1B (carnitine palmitoyltransferase 1B)
- PNLIPRP2 (pancreatic lipase related protein 2 (gene/pseudogene))
- DGAT1 (diacylglycerol O-acyltransferase 1)
- LIPF (lipase F, gastric type)
- MOGAT2 (monoacylglycerol O-acyltransferase 2)
- CEL (carboxyl ester lipase)
- PNPLA3 (patatin like domain 3, 1-acylglycerol-3-phosphate O-acyltransferase)
- APOB (apolipoprotein B)
- LIPA (lipase A, lysosomal acid type)
- MOGAT1 (monoacylglycerol O-acyltransferase 1)
- PNLIPRP1 (pancreatic lipase related protein 1)
- SLC27A1 (solute carrier family 27 member 1)
- PNLIP (pancreatic lipase)
- APOA4 (apolipoprotein A4)
- CETP (cholesteryl ester transfer protein)
- LIPC (lipase C, hepatic type)
- LPL (lipoprotein lipase)
- APOA1 (apolipoprotein A1)
- CD36 (CD36 molecule (CD36 blood group))
- APOA5 (apolipoprotein A5)
- CPT1A (carnitine palmitoyltransferase 1A)
- DGAT2 (diacylglycerol O-acyltransferase 2)
- PLB1 (phospholipase B1)
- PNPLA4 (patatin like domain 4, phospholipase and triacylglycerol lipase)
- MOGAT3 (monoacylglycerol O-acyltransferase 3)
- CPT2 (carnitine palmitoyltransferase 2)
- APOE (apolipoprotein E)
- APOC3 (apolipoprotein C3)
- MTTP (microsomal triglyceride transfer protein)
- MGLL (monoglyceride lipase)
- P4HB (prolyl 4-hydroxylase subunit beta)

Link: http://www.hmdb.ca/metabolites/HMDB55905
